Disease: intellectual developmental disorder with seizures and language delay
Species: Homo sapiens
Database: GenCC gene-disease validity submissions
Identifier: MONDO:0033559

Genes (1):
- SETD1B (SET domain containing 1B, histone lysine methyltransferase): moderate (autosomal dominant, Ambry Genetics); strong (autosomal dominant, Labcorp Genetics (formerly Invitae)) PMID:344631 PMID:27106595; strong (autosomal dominant, PanelApp Australia) PMID:29322246 PMID:31440728; strong (autosomal dominant, G2P) PMID:29322246 PMID:32546566
